# MP_INCREASED_SPERM_NUMBER

Organism: Mus musculus
Source: MSigDB 2026.2.Mm, Mammalian Phenotype Ontology

increased concentration of spermatozoa in the seminal fluid

Members (9):
- Rbm44 (RNA binding motif protein 44)
- Nos2 (nitric oxide synthase 2, inducible)
- Fasl (Fas ligand)
- Gkap1 (G kinase anchoring protein 1)
- Prl3c1 (prolactin family 3, subfamily c, member 1)
- Pramel1 (PRAME like 1)
- Dkkl1 (dickkopf-like 1)
- Ido1 (indoleamine 2,3-dioxygenase 1)
- Nf1 (neurofibromin 1)

Exact source: MP:0030603
